Gene list: lung bud
Species: Homo sapiens
Database: Harmonizome dataset TISSUES Text-mining Tissue Protein Expression Evidence Scores
Description: An outgrowth from the foregut that gives rise to the trachea, bronchi, and all the branchings that form a tracheobronchial tree. (BRENDA Tissue and Enzyme Source Ontology, BTO_0001643)
Set type: tissue
Association: protein-tissue associations from automated text-mining of biomedical literature
Measurement: association by text-mining

Genes (112):
- FGF10 (fibroblast growth factor 10)
- SFTPC (surfactant protein C)
- TEF (TEF transcription factor, PAR bZIP family member)
- SHISA2 (shisa family member 2)
- NKX2-1 (NK2 homeobox 1)
- BMP4 (bone morphogenetic protein 4)
- AMER3 (APC membrane recruitment protein 3)
- TBX4 (T-box transcription factor 4)
- ATMIN (ATM interactor)
- WNT2B (Wnt family member 2B)
- PLXDC2 (plexin domain containing 2)
- ALDH1A2 (aldehyde dehydrogenase 1 family member A2)
- HOXB3 (homeobox B3)
- NKX2-8 (NK2 homeobox 8)
- SHH (sonic hedgehog signaling molecule)
- WNT2 (Wnt family member 2)
- FOXF1 (forkhead box F1)
- NPAS1 (neuronal PAS domain protein 1)
- DACT2 (dishevelled binding antagonist of beta catenin 2)
- FGF1 (fibroblast growth factor 1)
- BARX2 (BARX homeobox 2)
- FGF9 (fibroblast growth factor 9)
- ETV4 (ETS variant transcription factor 4)
- PLXDC1 (plexin domain containing 1)
- HSPB8 (heat shock protein family B (small) member 8)
- HOXB7 (homeobox B7)
- DACT1 (dishevelled binding antagonist of beta catenin 1)
- MGAT1 (alpha-1,3-mannosyl-glycoprotein 2-beta-N-acetylglucosaminyltransferase)
- KIRREL3 (kirre like nephrin family adhesion molecule 3)
- OSR2 (odd-skipped related transciption factor 2)
- KIRREL2 (kirre like nephrin family adhesion molecule 2)
- SCNN1A (sodium channel epithelial 1 subunit alpha)
- FOXD2 (forkhead box D2)
- FGF7 (fibroblast growth factor 7)
- HOXB6 (homeobox B6)
- SCGB1A1 (secretoglobin family 1A member 1)
- ADAM19 (ADAM metallopeptidase domain 19)
- BARX1 (BARX homeobox 1)
- TBX20 (T-box transcription factor 20)
- WNT8B (Wnt family member 8B)
- HOXB2 (homeobox B2)
- FGFR4 (fibroblast growth factor receptor 4)
- SFTPB (surfactant protein B)
- HOXB5 (homeobox B5)
- TCF21 (transcription factor 21)
- TBX18 (T-box transcription factor 18)
- KIRREL1 (kirre like nephrin family adhesion molecule 1)
- BMPR2 (bone morphogenetic protein receptor type 2)
- ETV5 (ETS variant transcription factor 5)
- HOXA3 (homeobox A3)
- LAMC2 (laminin subunit gamma 2)
- NID1 (nidogen 1)
- TRPM3 (transient receptor potential cation channel subfamily M member 3)
- BMPR1B (bone morphogenetic protein receptor type 1B)
- SOX2 (SRY-box transcription factor 2)
- AMER1 (APC membrane recruitment protein 1)
- SPRY2 (sprouty RTK signaling antagonist 2)
- TOP2B (DNA topoisomerase II beta)
- FOXJ1 (forkhead box J1)
- JAG1 (jagged canonical Notch ligand 1)
- DKK1 (dickkopf Wnt signaling pathway inhibitor 1)
- NRP1 (neuropilin 1)
- TNC (tenascin C)
- WNT7B (Wnt family member 7B)
- HOXB1 (homeobox B1)
- HNRNPA2B1 (heterogeneous nuclear ribonucleoprotein A2/B1)
- TIPARP (TCDD inducible poly(ADP-ribose) polymerase)
- AMHR2 (anti-Mullerian hormone receptor type 2)
- GCNT2 (glucosaminyl (N-acetyl) transferase 2 (I blood group))
- IFITM2 (interferon induced transmembrane protein 2)
- FOXM1 (forkhead box M1)
- FGFR2 (fibroblast growth factor receptor 2)
- NR2F2 (nuclear receptor subfamily 2 group F member 2)
- THBS2 (thrombospondin 2)
- SPRY1 (sprouty RTK signaling antagonist 1)
- SCNN1G (sodium channel epithelial 1 subunit gamma)
- NOTCH1 (notch receptor 1)
- TBX5 (T-box transcription factor 5)
- WNT10B (Wnt family member 10B)
- WNT11 (Wnt family member 11)
- FLT1 (fms related receptor tyrosine kinase 1)
- PTCH1 (patched 1)
- FBN2 (fibrillin 2)
- CLDN11 (claudin 11)
- CYP26A1 (cytochrome P450 family 26 subfamily A member 1)
- BMP2 (bone morphogenetic protein 2)
- BMPR1A (bone morphogenetic protein receptor type 1A)
- FOXA1 (forkhead box A1)
- S100A6 (S100 calcium binding protein A6)
- GLI3 (GLI family zinc finger 3)
- JAG2 (jagged canonical Notch ligand 2)
- VEGFA (vascular endothelial growth factor A)
- MYOCD (myocardin)
- RET (ret proto-oncogene)
- CLDN3 (claudin 3)
- AXIN1 (axin 1)
- NGFR (nerve growth factor receptor)
- FN1 (fibronectin 1)
- GLB1 (galactosidase beta 1)
- PROX1 (prospero homeobox 1)
- TGFB1 (transforming growth factor beta 1)
- THBD (thrombomodulin)
- RBP1 (retinol binding protein 1)
- SOX10 (SRY-box transcription factor 10)
- NOTCH2NLA (notch 2 N-terminal like A)
- NOTCH2 (notch receptor 2)
- ELAVL1 (ELAV like RNA binding protein 1)
- CFTR (CF transmembrane conductance regulator)
- AQP5 (aquaporin 5)
- SLC6A2 (solute carrier family 6 member 2)
- PAH (phenylalanine hydroxylase)
- NOTCH3 (notch receptor 3)
